Organism: Homo sapiens
Source: MSigDB 2026.2.Hs, GO biological process

Members (199):
MIR208A, CTSL, RAB10, KLF4, MBD3, FGF13, RARA, WNT2B, WNT2, PRDM1, NTF4, POU3F2, TBX1, PROX2, NR2F2, WNT9B, WNT10B, GSC, SMAD2, ARHGEF2, CDC73, TM2D3, FOXP3, DHH, RTF1,
TGFBR1, MYT1L, APC2, STAT3, NOTCH2, IL23R, WNT8B, RHOA, OPA1, LY9, TBX4, JAG2, ISL2, GATA5, GATA2, WNT3A, WNT7A, RBBP7, TOX, HDAC2, STAT5A, TBX22, DLL1, FOXN4, TBX2,
MIR206, GDF3, TBX10, GAS1, BRD4, WNT5B, LOXL3, SOX2, WNT9A, LGALS1, RBBP4, DOCK7, WNT7B, GATAD2B, TNXB, MYF5, PRDM12, MCL1, DLL4, FOXN1, SPTBN4, TBX20, IL12RB1, GATA3, GATA4,
TBX19, EDN1, WNT16, WT1, FZD7, TEAD3, TAL1, TRIM15, PAX6, MTA2, GATA6, SLAMF6, JAG1, GATAD2A, TBXT, TBX3, MYF6, IL6R, MIR125A, TCF7L2, WNT3, WNT11, HES5, ESRP1, WNT8A,
ATOH1, SIX2, WNT1, SMAD4, SOX17, SHH, ATOH7, CTR9, JAK3, ISL1, TBX21, TBR1, PDPN, NRP1, SPN, MTA3, SCART1, APC, CHRD, MIR1-1, LMO4, SOX8, SOCS3, PRDM11, MYL2,
IL6ST, SOX9, POU5F1, SOX5, EPOP, TBX15, ZFPM1, ASCL1, LEO1, SOX13, EOMES, WNT4, WNT5A, DSCAML1, SH3PXD2B, CYP26B1, TNFSF18, MGA, POU4F1, BMP2, PAF1, IL23A, PPARG, CD69, TBX5,
FGFR2, MYOG, SLAMF8, MTA1, DKK1, WNT10A, CHD4, IL6, EYA2, IL12B, MTOR, MYOD1, GATA1, MNX1, POU6F2, BRD2, WNT6, PAX2, SERTM2, MIR19B1, EDNRA, RBPJ, TCF3, EPAS1, ACVR1,
IHH, OLIG2, FGF2, MEF2C, HOXA11, MIR133A1, HDAC1, BMP4, EP300, TBX6, ID2, FOXI3, IFRD1, SOX6, MESP1, BATF, PROX1, CHD3, JAK1, TBX18, NANOG, FOXA2, NOTCH4, IRF4

Set: GOBP_CELL_FATE_COMMITMENT
cell fate commitment
Exact source: GO:0045165
